Organism: Homo sapiens
Source: GeneSigDB
Tissue: Leukemia
Study organism: Human
Platform: affy_U133Plus2
Source paper: PMID 16818636, TableS31

Genes (365):
ABCB1, AC004988.1, AC112641.1, ADAM19, ADAM9, ADCYAP1, ADGRA2, ADGRE3, ADGRG3, ADORA3, ADRB1, AKAP13, ALDH1A1, ALDH2, ALOX5, AMFR, AMMECR1, ANGPT1, ANKRD29, ANTXR1, AOC1, AP1S2, APOC1, ARHGAP18, ARPC5,
ASB2, ATP10D, ATP6V0D2, ATP7B, AUTS2, BCL2, BCL6, BDNF, BPI, C1QA, C1QB, C1QC, C5AR1, CALB1, CAMK1D, CAPZA2, CAVIN2, CCDC126, CCL23, CCR7, CD14, CD163, CD1A, CD1E, CD200R1,
CD24P4, CD9, CDC42, CDH1, CDH8, CEACAM6, CEACAM8, CEBPE, CELA2B, CHI3L1, CHST2, CLEC2B, CLEC4A, CLEC5A, CLEC7A, CLU, CMBL, CNKSR3, COLEC12, CORO2A, CR1, CREB5, CRISP3, CST1, CST7,
CTD-2228K2.5, CTSB, CTSG, CUX1, CXCL1, CXCL3, CXCL5, CYBB, CYTL1, DAB2, DACH1, DDIT4, DDX60, DEFA3, DEFA4, DEFB1, DENND11, DENND6B, DHRS3, DLC1, DNAJC3, DNAJC6, DOCK4, EIF2AK2, ELOVL7,
EMP1, ENC1, ENPP2, ENTPD1, EPAS1, EPSTI1, ETNK1, ETS1, EXT1, F2R, F5, FAT1, FCAR, FCGR2B, FCGR2C, FCN1, FGF18, FHL2, FLT3, FOLR3, FOXC1, FPR1, FPR3, FYB1, GAD1,
GASK1B, GBP1, GCH1, GDF15, GDPD1, GJA1, GJA4, GLIPR2, GLUL, GPNMB, GPR18, GPR34, GSDME, GXYLT2, GZMB, HBB, HBBP1, HBD, HERC5, HERC6, HIC1, HIPK1, HK3, HLA-DQA1, HOPX,
HOXA3, HOXA5, HOXA7, HOXB3, HRH4, HS3ST3B1, HSD11B1, HTR2C, HTRA1, HVCN1, IDO1, IFI27, IFI44, IFI44L, IFI6, IFIH1, IFIT1, IFIT2, IFIT3, IFIT5, IFITM1, IFNGR1, IGFBP4, IGLL1, IL10,
IL1R2, IL22RA2, IL3RA, IL5RA, IL7R, IRF7, IRX3, ISG15, ISYNA1, ITGAM, ITM2A, JAZF1, JCHAIN, JUN, KCNMA1, KLF1, KLF2, KNL1, KRT18, KRT86, LAMP5, LCP2, LFNG, LGALS12, LGALS3BP,
LGMN, LTBP3, LXN, LY6E, MAF, MAP7, MARCHF1, MARCO, ME1, MECOM, MEF2C, MEIS1, MIR155, MMP1, MMP12, MMP14, MMP9, MRC1, MS4A2, MTSS1, MX1, MX2, MYCN, MYCT1, MYH10,
NAP1L5, NCF2, NDRG2, NEGR1, NEK1, NIBAN1, NIPBL, NKTR, NMU, NOG, NPL, NR4A2, NRP1, OAS1, OAS2, OAS3, OLFM3, OLIG1, OR7E24, OSBPL6, P2RY10, PADI2, PADI4, PALLD, PAX2,
PCDH9, PCSK5, PDK4, PID1, PLA2G7, PLBD1, PLD4, PNPLA1, PPBP, PPP1R14A, PPP1R1B, PPP1R3B, PRDM2, PRKAR2B, PRNP, PRSS23, PTCD1, PTGS2, PYROXD2, RAB27B, RAB30, RAB3C, RAP1A, RAP2A, RAPGEF2,
RAPH1, RBM11, RBPMS, REN, REXO2, RHAG, RHOBTB1, RHOH, RIGI, RNASE1, RNF213, RP1-170O19.21, RP11-30P6.6, RP11-357H14.7, RP11-383H13.1, RP11-511P7.2, RP11-806K15.1, RP5-892G19.1, RPS6KA2, RPS6KA5, RSAD2, RXFP1, S100A12, S100A8, S100A9,
S100B, S100P, SDSL, SERPINA1, SERPINB1, SGK1, SLAMF8, SLC11A1, SLC12A8, SLC16A6, SLC16A7, SLC26A11, SLC27A6, SLC28A3, SLC30A7, SLC40A1, SLC41A2, SLC6A13, SLC7A7, SLCO2B1, SLPI, SMIM24, SNX21, SOBP, SOX4,
SPINK2, SPMIP5, SPNS3, SPOCK1, SPTA1, SRPX, SRSF6, ST6GALNAC5, ST8SIA1, STAC, STAT1, TAL1, TCERG1, TDO2, TEX15, TGFBI, TGM5, THBS1, TM6SF1, TMCC3, TMEM163, TMEM33, TMT1B, TNFAIP6, TPSAB1,
TRAT1, TSC22D1, TSLP, TSPAN15, TSPAN2, TTC28, TUBB2A, TYRP1, UHMK1, USP18, UTS2, XAF1, ZDHHC19, ZMYM2, ZNF503

Signature: Leukemia_Takeda06_475genes
TABLE S3. Effect of NUP98-HOXA9 on gene transcription at 8 d after transduction
